interstitial lung disease
Mus musculus, Alliance of Genome Resources disease annotations

A lung disease that is characterized by inflammation and altered lung interstitium compromising pulmonary function and often has symptom shortness of breath, dyspnea, and/or cough.

Identifier: DOID:3082
Synonyms: alveolitis; diffuse parenchymal lung diseases; ILD; interstitial lung diseases; interstitial pneumonia; interstitial pneumonias
Parent terms: is a connective tissue disease; is a lung disease
Child terms with annotated genes: desquamative interstitial pneumonia (1); interstitial lung disease 1 (1); interstitial lung disease 2 (2); autoimmune interstitial lung, joint, and kidney disease (2); pneumoconiosis (39); granulomatosis with polyangiitis (9); pulmonary sarcoidosis (48); Langerhans-cell histiocytosis (1); idiopathic interstitial pneumonia (10); bronchiolitis obliterans (34); pulmonary fibrosis (158); extrinsic allergic alveolitis (18); Goodpasture syndrome (42)
Evidence codes: IEA electronic annotation; TAS traceable author statement

Associated genes (57):
- Abca3 (ATP-binding cassette, sub-family A member 3): implicated via orthology, IEA based on ABCA3 (Hsa)
- Alox5 (arachidonate 5-lipoxygenase): implicated via orthology, IEA based on Alox5 (Rno)
- Ap3b1 (adaptor-related protein complex 3, beta 1 subunit): implicated via orthology, IEA based on AP3B1 (Hsa)
- Atm (ataxia telangiectasia mutated): implicated via orthology, IEA based on ATM (Hsa)
- Bdnf (brain derived neurotrophic factor): marker via orthology, IEA based on BDNF (Hsa)
- C3 (complement component 3): marker via orthology, IEA based on C3 (Hsa)
- C4bp (complement component 4 binding protein): marker via orthology, IEA based on C4BPA (Hsa)
- Cblb (Cbl proto-oncogene b): implicated via orthology, IEA based on CBLB (Hsa)
- Ccl12 (C-C motif chemokine ligand 12): marker via orthology, IEA based on CCL2 (Hsa)
- Ccl17 (C-C motif chemokine ligand 17): marker via orthology, IEA based on CCL17 (Hsa), Ccl17 (Rno)
- Ccl2 (C-C motif chemokine ligand 2): marker via orthology, IEA based on CCL2 (Hsa) | implicated via orthology, IEA based on Ccl2 (Rno)
- Ccn2 (cellular communication network factor 2): marker via orthology, IEA based on Ccn2 (Rno)
- Ccr2 (C-C motif chemokine receptor 2): marker via orthology, IEA based on CCR2 (Hsa)
- Ccr5 (C-C motif chemokine receptor 5): marker via orthology, IEA based on CCR5 (Hsa)
- Cd28 (CD28 antigen): marker via orthology, IEA based on CD28 (Hsa)
- Chit1 (chitinase 1): marker via orthology, IEA based on CHIT1 (Hsa)
- Cma1 (chymase 1, mast cell): marker via orthology, IEA based on CMA1 (Hsa)
- Ctss (cathepsin S): marker via orthology, IEA based on CTSS (Hsa)
- Cxcl10 (C-X-C motif chemokine ligand 10): marker via orthology, IEA based on CXCL10 (Hsa)
- Cxcl9 (C-X-C motif chemokine ligand 9): marker via orthology, IEA based on CXCL9 (Hsa)
- Hbb-b1 (hemoglobin, beta adult major chain): implicated via orthology, IEA based on HBB (Hsa)
- Hbb-b2 (hemoglobin, beta adult minor chain): implicated via orthology, IEA based on HBB (Hsa)
- Hbb-bh2 (hemoglobin beta, bh2): implicated via orthology, IEA based on HBB (Hsa)
- Hbb-bs (hemoglobin, beta adult s chain): implicated via orthology, IEA based on HBB (Hsa)
- Hbb-bt (hemoglobin, beta adult t chain): implicated via orthology, IEA based on HBB (Hsa)
- Hgf (hepatocyte growth factor): implicated via orthology, IEA based on HGF (Hsa)
- Hmox1 (heme oxygenase 1): marker via orthology, IEA based on HMOX1 (Hsa)
- Il13 (interleukin 13): implicated via orthology, IEA based on IL13 (Hsa)
- Il17rb (interleukin 17 receptor B): marker via orthology, IEA based on IL17RB (Hsa)
- Il17rc (interleukin 17 receptor C): marker via orthology, IEA based on IL17RC (Hsa)
- Il18 (interleukin 18): marker via orthology, IEA based on IL18 (Hsa), Il18 (Rno)
- Il1a (interleukin 1 alpha): implicated via orthology, IEA based on Il1a (Rno); IEA based on IL1A (Hsa)
- Il1b (interleukin 1 beta): marker via orthology, IEA based on Il1b (Rno)
- Il1rn (interleukin 1 receptor antagonist): marker via orthology, IEA based on IL1RN (Hsa)
- Il2 (interleukin 2): implicated via orthology, IEA based on IL2 (Hsa)
- Il4ra (interleukin 4 receptor, alpha): implicated via orthology, IEA based on IL4R (Hsa)
- Il6 (interleukin 6): marker via orthology, IEA based on Il6 (Rno)
- Kit (Kit proto-oncogene receptor tyrosine kinase): marker via orthology, IEA based on KIT (Hsa)
- Mif (macrophage migration inhibitory factor (glycosylation-inhibiting factor)): implicated via orthology, IEA based on MIF (Hsa)
- Mmp9 (matrix metallopeptidase 9): marker via orthology, IEA based on MMP9 (Hsa)
- Mpo (myeloperoxidase): marker via orthology, IEA based on MPO (Hsa)
- Muc1 (mucin 1, transmembrane): marker via orthology, IEA based on MUC1 (Hsa)
- Ngf (nerve growth factor): marker via orthology, IEA based on NGF (Hsa)
- Nos2 (nitric oxide synthase 2, inducible): marker via orthology, IEA based on NOS2 (Hsa)
- Nos3 (nitric oxide synthase 3, endothelial cell): implicated via orthology, IEA based on NOS3 (Hsa)
- Nr3c1 (nuclear receptor subfamily 3, group C, member 1): marker via orthology, IEA based on NR3C1 (Hsa)
- Serpine1 (serine (or cysteine) peptidase inhibitor, clade E, member 1): implicated via orthology, IEA based on SERPINE1 (Hsa)
- Sftpa1 (surfactant associated protein A1): marker via orthology, IEA based on SFTPA1 (Hsa)
- Sftpb (surfactant associated protein B): implicated via orthology, IEA based on SFTPB (Hsa)
- Sftpc (surfactant associated protein C): implicated, TAS (Sftpc<tm2Mfbs>) PMID:30721158; TAS (Sftpc<tm1.1Xft>) PMID:39405113; TAS (Sftpc<tm2.1Mfbs>) PMID:30721158 | implicated via orthology, IEA based on SFTPC (Hsa)
- Sftpd (surfactant associated protein D): marker via orthology, IEA based on SFTPD (Hsa)
- Smad3 (SMAD family member 3): marker via orthology, IEA based on Smad3 (Rno)
- Tgfb1 (transforming growth factor, beta 1): marker via orthology, IEA based on TGFB1 (Hsa), Tgfb1 (Rno) | implicated via orthology, IEA based on TGFB1 (Hsa); IEA based on Tgfb1 (Rno)
- Tlr9 (toll-like receptor 9): marker via orthology, IEA based on TLR9 (Hsa)
- Tnf (tumor necrosis factor): implicated via orthology, IEA based on TNF (Hsa)
- Vtn (vitronectin): marker via orthology, IEA based on VTN (Hsa)
- Zp3r (zona pellucida 3 receptor): marker via orthology, IEA based on C4BPA (Hsa)

Further genes annotated to more specific terms (216):
H2-Ab1, Hsp90aa1, Gstp3, Keap1, Mapk14, Cat, Cysltr1, Cd36, Parp1, Cflar, Oas2, Col1a2, Il10, Pdgfra, Serpine2, Tnfrsf1a, Egr1, Egfr, Mapk8, Igf1, Nod2, Foxp3, Hspa1b, Klrk1, Ada,
Dusp1, Mfn2, Mir31, Il18r1, Cxcl12, Ace, Ccl5, Bax, Ddr1, Defb4, Rtel1, Defb1, Ccr4, Ccl7, Muc5ac, Nedd4l, H2-Eb1, Vip, Mir184, Ntf3, Ccl21d, Ccr7, Smad4, Gzmc, H2-Eb2,
Arpc2, Cxcl11, Mmp1b, Cxcl14, Gch1, Hsp90ab1, Ccl19, F3, Ear4, Tnfrsf1b, Gzmg, Bdkrb1, Kif3a, Ccl21f, Ptgs2, Stat1, Ear3, Ep300, Btnl2, Ccl21e, Ccr8, Mmp14, Ear6, Igfbp3, Cyp2e1,
Ccl21b, Cftr, Jag1, Muc5b, Cxcr3, Eln, Hspa1l, Syk, Tgfa, Cxcl5, Smad2, Crlf2, Gstp1, Apoa1, Defb8, Dnm1l, Csf1r, Cx3cl1, Timp1, Cyba, Ccr3, Chi3l1, Il1rl1, Cd40lg, Tnc,
Mmp13, Akt1, Csf2, Il2ra, Vegfa, Fcgr4, Copa, Defb3, Cd80, Mmp12, Ear2, Xcl1, Defb6, Ctla4, Ehmt2, Pdcd1, Ager, Mapt, Rnase2b, Braf, Prkcb, Marco, Tert, Defb7, Gstm3,
Brd4, Plau, Nkx2-5, B3gat1, Selp, Csf1, Tfpi, Icam1, Stat3, Tap1, Ntrk2, Scgb1a1, Notch1, Gzme, Defb5, Ear14, Hba-a1, Fgfr2, Mmp3, Gstp2, Fosl2, Agt, Agtr1a, Il17a, Ccl21a,
Chrm3, Lta, Ptk2b, Slit2, Abo, Mmp1a, Elane, Vwf, Crp, Bcl2, Chia1, Mtor, Hspd1, Gstm6, Mill2, Top2a, Gc, Setd2, Gstm1, Ackr1, Hba-a2, Mill1, Col1a1, Gzmn, Pot1a,
Pf4, Ccl4, Il15, Clu, Ephx1, Rora, Ift88, Arg1, Anxa1, Rnase2a, Itga4, Gstm2, Cx3cr1, Il17f, Gzmb, Gzmf, Habp2, Tlr2, Ear1, Il4, Tgfbr2, Thbd, Edn1, Cdh1, Ntrk1,
Nfe2l2, Mbl2, Slc40a1, Bad, Hspa1a, Ear10, Twist1, Smad6, Ccl22, Hnrnpa3, Gzmd, Rapgef1, Cd86, Igfbp5, Tslp, Ccl11
